Organism: Homo sapiens
Source: Signalink, ConsensusPathDB

Genes (16):
PTPN11, NEDD4, SGK1, GRAP, RACK1, ARRB1, MDM2, PPP4C, IGF2R, PTPN1, PTPN2, PPP4R3A, PTEN, SIRT1, IGFBP1, GRB10

Pathway: IGF-Ncore
